Relations of Homo sapiens KCNK1 in MSigDB transcription factor motif sets, through Pathway Commons

KCNK1 has its expression controlled by ATF2; ATF3; ESRRA; JUN; SF1; TCF3; ZEB1.